Organism: Homo sapiens
Source: Human Phenotype Ontology gene annotations

Genes with this phenotype in their diseases (81):
- ALG3 (ALG3 alpha-1,3- mannosyltransferase): ALG3-CDG (ORPHA:79321, occasional); ALG3-congenital disorder of glycosylation (OMIM:601110, 1/1)
- OPA1 (OPA1 mitochondrial dynamin like GTPase): mitochondrial DNA depletion syndrome 14 (OMIM:621481, 2/2)
- IFIH1 (interferon induced with helicase C domain 1): Aicardi-Goutieres syndrome 7 (OMIM:615846)
- PRUNE1 (prune exopolyphosphatase 1): neurodevelopmental disorder with microcephaly, hypotonia, and variable brain anomalies (OMIM:617481, 14/15); PRUNE1-related neurological syndrome (ORPHA:544469, very frequent)
- ESAM (endothelial cell adhesion molecule): neurodevelopmental disorder with intracranial hemorrhage, seizures, and spasticity (OMIM:620371, 4/4)
- MT-ATP6 (mitochondrially encoded ATP synthase 6): Familial infantile bilateral striatal necrosis (ORPHA:225154, frequent)
- WDR62 (WD repeat domain 62): microcephaly 2, primary, autosomal recessive, with or without cortical malformations (OMIM:604317)
- SLC35A2 (solute carrier family 35 member A2): SLC35A2-CDG (ORPHA:356961, occasional)
- ERLIN2 (ER lipid raft associated 2): Juvenile primary lateral sclerosis (ORPHA:247604, very frequent)
- SOD1 (superoxide dismutase 1): spastic tetraplegia and axial hypotonia, progressive (OMIM:618598, 1/1)
- TNR (tenascin R): neurodevelopmental disorder, nonprogressive, with spasticity and transient opisthotonus (OMIM:619653, 1/1)
- EXOSC8 (exosome component 8): pontocerebellar hypoplasia, type 1C (OMIM:616081, 8/11)
- PSAP (prosaposin): metachromatic leukodystrophy due to saposin B deficiency (OMIM:249900)
- MOCS1 (molybdenum cofactor synthesis 1): sulfite oxidase deficiency due to molybdenum cofactor deficiency type A (OMIM:252150)
- ADAR (adenosine deaminase RNA specific): Familial infantile bilateral striatal necrosis (ORPHA:225154, frequent)
- PSAT1 (phosphoserine aminotransferase 1): Phosphoserine aminotransferase deficiency, infantile/juvenile form (ORPHA:284417, occasional)
- TRAPPC4 (trafficking protein particle complex subunit 4): neurodevelopmental disorder with epilepsy, spasticity, and brain atrophy (OMIM:618741)
- LMX1B (LIM homeobox transcription factor 1 beta): 9q33.3q34.11 microdeletion syndrome (ORPHA:495818, occasional)
- PLP1 (proteolipid protein 1): Pelizaeus-Merzbacher disease, transitional form (ORPHA:280224, frequent); Pelizaeus-Merzbacher disease, classic form (ORPHA:280219, frequent)
- ATP5F1A (ATP synthase F1 subunit alpha): mitochondrial complex V (ATP synthase) deficiency, nuclear type 4A (OMIM:620358, 1/3)
- NUP54 (nucleoporin 54): Familial infantile bilateral striatal necrosis (ORPHA:225154, frequent)
- KCNQ2 (potassium voltage-gated channel subfamily Q member 2): developmental and epileptic encephalopathy, 7 (OMIM:613720)
- PLA2G6 (phospholipase A2 group VI): PLA2G6-related neurodegeneration, infantile-onset (ORPHA:35069, frequent)
- MED16 (mediator complex subunit 16): Guillouet-Gordon syndrome (OMIM:621220, 1/1)
- SLC18A2 (solute carrier family 18 member A2): Brain dopamine-serotonin vesicular transport disease (ORPHA:352649, very frequent)
- APOE (apolipoprotein E): Alzheimer disease 3 (OMIM:607822)
- AASS (aminoadipate-semialdehyde synthase): Hyperlysinemia (ORPHA:2203, occasional)
- ABCD1 (ATP binding cassette subfamily D member 1): X-linked cerebral adrenoleukodystrophy (ORPHA:139396, occasional)
- SDHAF1 (succinate dehydrogenase complex assembly factor 1): Isolated succinate-CoQ reductase deficiency (ORPHA:3208, occasional)
- GSS (glutathione synthetase): glutathione synthetase deficiency with 5-oxoprolinuria (OMIM:266130)
- NUP62 (nucleoporin 62): Familial infantile bilateral striatal necrosis (ORPHA:225154, frequent)
- REEP1 (receptor accessory protein 1): Autosomal dominant spastic paraplegia type 31 (ORPHA:101011, occasional)
- KCNJ6 (potassium inwardly rectifying channel subfamily J member 6): Keppen-Lubinsky syndrome (ORPHA:435628, frequent); Keppen-Lubinsky syndrome (OMIM:614098, 1/3)
- SMC1A (structural maintenance of chromosomes 1A): developmental and epileptic encephalopathy, 85, with or without midline brain defects (OMIM:301044, 1/1)
- INPP4A (inositol polyphosphate-4-phosphatase type I A): neurodevelopmental disorder with growth impairment, quadriparesis, and poor or absent speech (OMIM:621354, 1/2)
- SOX4 (SRY-box transcription factor 4): Coffin-Siris syndrome 10 (OMIM:618506, 1/4)
- LSM7 (LSM7 homolog, U6 small nuclear RNA and mRNA degradation associated): leukodystrophy and cerebellar atrophy (OMIM:621191, 1/1)
- AHDC1 (AT-hook DNA binding motif containing 1): AHDC1-related intellectual disability - obstructive sleep apnea - mild dysmorphism syndrome (OMIM:615829, 1/31)
- EARS2 (glutamyl-tRNA synthetase 2, mitochondrial): leukoencephalopathy-thalamus and brainstem anomalies-high lactate syndrome (OMIM:614924, 9/12)
- ATP6V1A (ATPase H+ transporting V1 subunit A): developmental and epileptic encephalopathy 93 (OMIM:618012, 2/4)
- STXBP1 (syntaxin binding protein 1): 9q33.3q34.11 microdeletion syndrome (ORPHA:495818, occasional)
- LMNB1 (lamin B1): microcephaly 26, primary, autosomal dominant (OMIM:619179, 2/7)
- FAR1 (fatty acyl-CoA reductase 1): Fatty acyl-CoA reductase 1 deficiency (ORPHA:438178, frequent); fatty acyl-CoA reductase 1 deficiency (OMIM:616154, 3/3)
- PAFAH1B1 (platelet activating factor acetylhydrolase 1b regulatory subunit 1): lissencephaly due to LIS1 mutation (OMIM:607432)
- NFU1 (NFU1 iron-sulfur cluster scaffold): multiple mitochondrial dysfunctions syndrome 1 (OMIM:605711, 1/1)
- RERE (arginine-glutamic acid dipeptide repeats): neurodevelopmental disorder with or without anomalies of the brain, eye, or heart (OMIM:616975, 1/10)
- RNU7-1 (RNA, U7 small nuclear 1): Aicardi-Goutieres syndrome 9 (OMIM:619487, 2/16)
- ARX (aristaless related homeobox): developmental and epileptic encephalopathy, 1 (OMIM:308350, 1/2)
- GUF1 (GTP binding elongation factor GUF1): developmental and epileptic encephalopathy, 40 (OMIM:617065, 1/3)
- SDHD (succinate dehydrogenase complex subunit D): Isolated succinate-CoQ reductase deficiency (ORPHA:3208, occasional)
- PRDM8 (PR/SET domain 8): PRDM8-related progressive myoclonus epilepsy (ORPHA:324290, occasional)
- ALS2 (alsin Rho guanine nucleotide exchange factor ALS2): juvenile primary lateral sclerosis (OMIM:606353, 3/3); Juvenile primary lateral sclerosis (ORPHA:247604, very frequent); amyotrophic lateral sclerosis type 2, juvenile (OMIM:205100)
- LYRM7 (LYR motif containing 7): mitochondrial complex III deficiency nuclear type 8 (OMIM:615838, 1/1)
- TACO1 (translational activator of cytochrome c oxidase I): mitochondrial complex IV deficiency, nuclear type 8 (OMIM:619052, 1/5)
- NOTCH3 (notch receptor 3): autosomal recessive cerebral arteriopathy with subcortical infarcts and leukoencephalopathy 1 (OMIM:621295, 2/2)
- DYM (dymeclin): Dyggve-Melchior-Clausen disease (ORPHA:239, occasional)
- SDHA (succinate dehydrogenase complex flavoprotein subunit A): Isolated succinate-CoQ reductase deficiency (ORPHA:3208, occasional)
- FA2H (fatty acid 2-hydroxylase): Autosomal recessive spastic paraplegia type 35 (ORPHA:171629, frequent); hereditary spastic paraplegia 35 (OMIM:612319)
- HSD17B10 (hydroxysteroid 17-beta dehydrogenase 10): HSD10 disease, infantile type (ORPHA:391428, occasional)
- TMEM222 (transmembrane protein 222): neurodevelopmental disorder with motor and speech delay and behavioral abnormalities (OMIM:619470, 2/17)
- LIPT1 (lipoyltransferase 1): lipoyl transferase 1 deficiency (OMIM:616299, 1/1)
- MRM2 (mitochondrial rRNA methyltransferase 2): mitochondrial DNA depletion syndrome 17 (OMIM:618567, 1/1)
- FBLN1 (fibulin 1): FBLN1-related developmental delay-central nervous system anomaly-syndactyly syndrome (ORPHA:404451, frequent)
- AUH (AU RNA binding methylglutaconyl-CoA hydratase): 3-methylglutaconic aciduria type 1 (ORPHA:67046, occasional)
- SDHB (succinate dehydrogenase complex iron sulfur subunit B): Isolated succinate-CoQ reductase deficiency (ORPHA:3208, occasional)
- PRPS1 (phosphoribosyl pyrophosphate synthetase 1): X-linked intellectual disability-limb spasticity-retinal dystrophy-arginine vasopressin deficiency (ORPHA:423479, frequent)
- ELFN1 (extracellular leucine rich repeat and fibronectin type III domain containing 1): Dursun-Ozgul neurodevelopmental syndrome (OMIM:621344, 1/1)
- SNAPC4 (small nuclear RNA activating complex polypeptide 4): neurodevelopmental disorder with motor regression, progressive spastic paraplegia, and oromotor dysfunction (OMIM:620515, 6/10)
- AFF3 (ALF transcription elongation factor 3): KINSSHIP syndrome (OMIM:619297, 2/18)
- MFSD2A (MFSD2 lysolipid transporter A, lysophospholipid): microcephaly 15, primary, autosomal recessive (OMIM:616486, 3/3)
- GM2A (ganglioside GM2 activator): Tay-Sachs disease AB variant (OMIM:272750)
- EIF4A2 (eukaryotic translation initiation factor 4A2): neurodevelopmental disorder with hypotonia and speech delay, with or without seizures (OMIM:620455, 1/1)
- L2HGDH (L-2-hydroxyglutarate dehydrogenase): L-2-hydroxyglutaric aciduria (OMIM:236792); L-2-hydroxyglutaric aciduria (ORPHA:79314, frequent)
- LIPT2 (lipoyl(octanoyl) transferase 2): encephalopathy, neonatal severe, with lactic acidosis and brain abnormalities (OMIM:617668, 1/3)
- PHACTR1 (phosphatase and actin regulator 1): developmental and epileptic encephalopathy, 70 (OMIM:618298, 1/1)
- PSEN1 (presenilin 1): Alzheimer disease 3 (OMIM:607822)
- COA8 (cytochrome c oxidase assembly factor 8): Non-progressive predominantly posterior cavitating leukoencephalopathy with peripheral neuropathy (ORPHA:436271, occasional); mitochondrial complex IV deficiency, nuclear type 17 (OMIM:619061, 5/6)
- EIF2S3 (eukaryotic translation initiation factor 2 subunit gamma): MEHMO syndrome (OMIM:300148)
- MRAP (melanocortin 2 receptor accessory protein): glucocorticoid deficiency 2 (OMIM:607398, 1/1)
- STAMBP (STAM binding protein): microcephaly-capillary malformation syndrome (OMIM:614261, 8/10)
- TBCE (tubulin folding cofactor E): Early-onset progressive encephalopathy-spastic ataxia-distal spinal muscular atrophy syndrome (ORPHA:496756, occasional)

Phenotype: Spastic tetraparesis
Spastic weakness affecting all four limbs.
Identifier: HP:0001285
Synonyms: Spastic quadriparesis
Parent terms: is a Tetraparesis; is a Appendicular spasticity
